microRNA set: IPO13
Species: Homo sapiens
Database: miEAA, miRTarBase mature

microRNAs (5):
hsa-miR-412-3p, hsa-miR-26b-5p, hsa-miR-541-5p, hsa-miR-652-3p, hsa-miR-615-3p
